Set: PMC5798144 F6
Species: Homo sapiens
Database: Enrichr library PFOCR Pathways 2023
Study: PMC5798144
Set type: genes read from a pathway figure of a published paper
Resource: https://pfocr.wikipathways.org/

Genes (9):
- PXN (paxillin)
- VCL (vinculin)
- GAL (galanin and GMAP prepropeptide)
- ABI2 (abl interactor 2)
- CDC42 (cell division cycle 42)
- APC (APC regulator of Wnt signaling pathway)
- F2 (coagulation factor II, thrombin)
- INS2
- INS (insulin)
